# lateral mammillary nucleus, left

Organism: Homo sapiens
Source: Harmonizome dataset Allen Brain Atlas Adult Human Brain Tissue Gene Expression Profiles
Set type: tissue
Association: gene-tissue associations by differential expression of gene across tissues
Measurement: gene expression by microarray

High expression (1637):
RPA1, RNF7, CDC16, PTP4A1, COG5, PTS, RAD17, ATP8A2, ARL5A, CEP70, CPLANE2, DCUN1D5, TMEM14A, RBX1, ZPR1, HMGCLL1, HMGN4, UQCC6, RRAGA, MYBPC2, SMAP1, PSMD10, CMPK1, IGFBP3, RSU1,
ZNF75D, FAIM, CTXN2, TTC9C, MAD2L1, CCDC50, TEK, TCP1, QPCT, NOL3, ARMCX1, GPD1L, WBP4, SMIM14, PSMA7, COPS3, KIFAP3, PRMT2, SNX7, PARVB, LYPD6, QRFPR, UBE2F, RPP40, BCAS2,
WDR77, YIPF5, CFAP68, CTAGE1, TSN, DKK1, MAOB, ATP6V1G1, POT1, COPS8, MAP2K5, PSMD14, PITHD1, LAMTOR2, TMEM230, TMEM182, AZI2, PTRHD1, TCEAL7, MLLT11, SARAF, DNAJC19, AKIRIN1, TUBB, SBDS,
GET1, GSS, KPNA2, RABIF, CLIC1, CHRNA7, OAZ3, KLHL7, DYNC1I1, TBC1D7, NECAP1, KATNAL1, UCHL1, MARCHF5, HSDL1, TXNDC9, GABARAP, SNRPD3, LSM4, TUBA1A, APCDD1, GPC4, DPY30, RAD1, LDHA,
TUSC1, AP1M1, MFSD11, CNTNAP3P2, PDE5A, BLOC1S2, WASHC3, KNSTRN, WDR48, RBM18, PPID, SLC25A46, GNG3, UBE2N, TUBBP6, SUMO1, CRADD, SSTR1, RAB31, LSM7, CCDC28A, SNX4, AP3M1, BPHL, PDE6D,
JPT1, SMG8, ACTG1, ASNSD1, OARD1, TIMM10B, SCOC, ATP6V0E1, UBL5, FAM110B, GRN, RAP1B, TXNL4A, UTP11, TUBB3, BYSL, LYPD6B, WNK3, CAPZA1, COPS4, ANXA3, SNAPC5, GAD1, SEMA3C, C7orf25,
BLOC1S6, VAT1, GNG2, IL13RA2, SERPINB8, APLP2, ATP6V1A, MSRB2, RNF14, TP53BP1, CCT5, KRT13, NEB, SV2C, ARMC10P1, HRH3, AMACR, ACSL4, BET1, SSBP1, MCAT, LPL, SEM1, HDC, SALL4,
URB1-DT, NLN, RTL8A, VPS33A, PPP1R1C, DYNLRB1, TUBB7P, USP5, RAB3C, MRPL20, NOP10, LOC344382, SRA1, CEP15, TUSC3, UQCC1, NPB, TM2D2, PSMB2, COMMD10, PTPRM, MAPK1IP1L, SARNP, TPRG1L, TMEM126B,
CRYM, TRMT112P6, GPX1P1, SCAND1, STMN1, MCTP2, ACTR10, ATP6V0D1, C1orf50, ETFA, CHL1, TAGAP, BCKDHB, GPR83, RHEB, TRAPPC4, TMEM183A, RTCB, GPC3, RPS19BP1, GRPEL2, NSUN3, RRAGB, PRPF18, CTAGE9,
MIA2, CTAGE6, MRPL40, UQCC3, CTAGE11P, CTAGE4, MRPS6, MRPL17, PELO, PSMB1, PRPF4, PPP1R2, SYT6, CCNO, ARPC1A, RAB1A, LRCH2, SCAMP1, IDH1, JCHAIN, CDC37L1, PRKAR1A, LNPEP, DNAJC2, PTRH2,
TSG101, ATOX1, ZNF449, EIF3J-DT, HCRTR2, ITFG1, JKAMP, PSMD9, NUB1, CISD3, TRAPPC6B, RAN, ANXA5, NTAQ1, NAA38, RTRAF, UFD1, TMEM45B, ISM1, CPSF3, MEGF11, ASB1, KLHL12, JMJD4, CTAGE15,
ZNF568, ADH5, UBE2S, DHRS4, PDZD11, AHCY, PCDH18, CD5, STRA13, DAAM1, TXN, GLG1, AASDHPPT, SULF1, VBP1, RNF181, GRAMD1C, COX7A2L, FYB1, PSMD1, OXSM, COMMD6, TUBB2B, FAM219B, LOC375196,
CNTNAP3, ATP10D, DGUOK, SWI5, MAGED1, PHB1, DHRS7B, C10orf88, ATMIN, DDX24, EIF3J, GFPT1, SUSD1, BSCL2, VDAC3, CDC42, MED10, B3GALNT1, FDFT1, ISG20, RCN2, MRPS33, RSPO2, SNU13, ADPGK,
VCL, SEC23A, OAT, PARN, CHUK, PBDC1, COPG2, DNAJC13, RAD54B, BRINP3, FAM177A1, ATAT1, MFSD1, SMARCAL1, NUDT21, C4orf36, KIF3A, LOC100131482, PEX19, SMIM10L2B, BPGM, FARSB, NAP1L5, PSMA5, MORF4L2,
DENR, CHAC2, AKAP6, TMEM17, CDKN1C, ELL2, GGPS1, NIT2, GEMIN6, DOK5, PPIL1, GUCY1B1, SLC4A7, DAP3, SLC25A1, TRAPPC1, SRP14, PANX1, LYRM1, NAGK, MTMR9, KCNIP4, PCBD1, TTC5, MAGEH1,
TMEM42, NIPSNAP3A, CLTCL1, GEN1, CISD2, HSD17B10, TCEAL1, PCMT1, SYNGR3, NOP16, GOLPH3L, PSMB4, FAM47E, NME1, PLEKHM3, UFC1, TUBB2A, C1orf53, IPO11, CCL19, EMC1, CIAO2B, AVPR1A, KCNE2, SELENOT,
VPS4B, HRAS, MPHOSPH6, CMC1, RBAKDN, ZFAND6, MRPL30, PEX39, YKT6, DDX25, PLD6, PPIL3, ZBTB11-AS1, TOR1A, TRAM1L1, PAPSS1, GHDC, TATDN1, ATIC, DPH3, COPS5, MAEA, STX18, MRPL13, BCAP31,
WDR54, CAPNS1, NRAS, GTF2E1, CNOT11, FBXL2, SAMHD1, HSP90AA1, SCRN3, MICOS13, TSPAN12, ABCA17P, POLR2C, ELAVL2, MYL6, GBA1, PPAT, POLR2L, TFG, ATP6V1B2, AGPAT2, MRPS23, DCAF4, COMMD8, MMGT1,
CFAP97, OSTC, MAK16, TMEM54, CLIC2, PRMT5, DDT, FUCA1, COX17, CD274, ME2, PPCS, SCAPER, RIMOC1, SENP6, NORAD, NDFIP1, ZC3H15, FAM114A2, STMN2, VMA21, HSP90AB1, QNG1, KNTC1, CCDC32,
CYB5R1, TMED1, TUFT1, ATPSCKMT, YIPF1, DKK2, ACRV1, DUT, RPS27L, SLC9A6, STBD1, UBE2B, SPINT2, TCTA, OPTN, LDAH, RCCD1, SLC6A15, NUDT2, DHX57, KLHL9, BUD31, C18orf32, SCPEP1, NSMCE1,
CREM, TBX3, TMEM35A, CRLF3, NUDT11, SUMF1, MRPL15, HSF2, CYP51A1, KLHDC8B, ARMCX2, ATP8A1, TOMM5, SIAE, RAMAC, PODNL1, HINT3, ACAT1, IMPACT, GNAI1, SUGT1, P4HA2, GPX3, DLX5, DDAH2,
LIN7B, MPV17L2, SWT1, PRKAR2A, TXNDC5, ERCC8, ACTR1A, ALKBH6, FLVCR1-DT, LOC732272, LOC100130256, ADISSP, TIPRL, LIX1, SLC7A4, LOC124685, HAUS2, TUBA3D, CHCHD2, FAM91A1, CPNE3, SLC17A5, PCYOX1, RGS17, TPST1,
KIF2A, STRAP, OR1F2P, TMEM248, TXNDC17, DYNC1LI1, RELCH, SNRPD2P1, PINLYP, COMTD1, THEM4, RENBP, C2orf76, KIFBP, SLC18A2, EIF6, DCUN1D4, TXNRD3, ARHGAP18, VWDE, PDHA1, SMIM10L2A, METTL5, TCEAL9, PSMD5,
LSM5, SLC25A24, MARCHF11, CYB5D2, NUDT18, GLRX5, TRAPPC2B, PSMB6, MRPL32, PRSS36, AKTIP, CCDC90B, C5orf15, GOLT1B, ARL6IP1, SP5, PAIP1, BTF3L4, JRKL, AK9, SUMO3, B4GALT7, PRDX5, MYL12B, TMEM47,
DEPDC4, ACTR6, MAN1B1-DT, DCHS2, BNIP1, C16orf82, SPIN2A, FDPS, IMMT, TMED8, OSTM1, TRIM27, TIMM8B, SPG21, SDSL, H4C8, ARMC10, BRF2, SLC25A38, LOC100129361, IQCH, RPL39L, OSTCP2, DSTN, AP3S2,
MIR137HG, INTS2, RNASEL, GPX1, EXOSC1, LINC00839, SAR1A, MGST2, NUDT7, CACHD1, FIG4, THNSL2, NALCN, DPH3P1, ARMCX5, CKS1B, DPCD, STX12, NOPCHAP1, EEF1E1, ALG14, CGNL1, ZAP70, MAGED4B, CENPH,
HADH, CYSTM1, HTATIP2, CDT1, MIMS1, CMAS, SPC25, PSMC6, PIK3IP1, YTHDF2, GTF2H3, PPP1R2B, MSMO1, HENMT1, SDF2, UTP25, CFAP119, PRDX1, RANGRF, SPRYD4, CYP4X1, FLJ40288, LAMTOR1, PIWIL2, TSPAN19,
CREB3, PEMT, NDN, PRDX2, APEX1, TRIM58, NDUFA11, SIL1, ATG9B, CHEK2P2, CAMLG, CCDC186, RNGTT, GNPDA1, ATP6V1D, CDC50A, SGMS2, POLR2K, EFL1, SPCS1, RPS6KC1, ADSL, CD200, PTBP3, INPP5K,
PSMB3, SLC5A3, TRAPPC2L, IFI27L2, POGLUT1, ACADM, PSMC1P9, SPIN2B, CDCA8, SLC39A6, GABRG3, MYOT, G6PC3, IGFBP1, MEAF6, MORF4L1, FAAP24, POC5, ABHD15, RABAC1, DPYSL3, ARMCX6, ERLEC1, MRPL9, TSEN34,
FBXO30, CD151, NIPA2, MPV17, BOLA2, SRBD1, TEN1, GFER, SERPINB1, ZNF471, KLHL4, CCR10, NAA11, AP3B1, ALYREF, ORMDL2, SYTL2, ARG2, BCAP29, PARP3, HSP90B1, CDIPTOSP, GGH, G3BP2, RABL3,
SHOC2, NIPSNAP3B, FGGY, AVEN, TRMT6, UBR1, SGO2, MMUT, SLC71A1, CCNH, SNX14, SEC61G, NRDC, LOC100130746, CETN2, SLC36A4, ASL, CDS2, H3C10, BMPR2, EIF4A1, DLX2, LAMTOR5, AAGAB, EPCAM,
TARS1, SLC50A1, DACH2, SDHAF2, PADI6, ACADS, AKR1C1, NEK7, IKBIP, STIP1, SEC63, NUS1, TATDN3, TMEM169, RNF149, AKR1C4, BOD1L2, ZSWIM7, PLA2G1B, SURF1, KRTAP19-2, GTF2F2, RAMP3, VKORC1L1, ASCC1,
PRPS1L1, GNB2, MRPL51, GNAI3, NTS, TRMT112, SPTLC1, SLC16A8, SRP72, RESP18, MTX2, SERPINB10, PCLAF, HMGCS1, ALK, GNG10, PFDN4, TPPP3, HSD17B7, RNASEK, FBXO6, NSG1, PSME3, MRPL23, H3C7,
SAP18, SMIM12, CLDN1, REEP1, FSD1L, ANKRD27, CCNA1, RPE65, SLX9, CD55, IL37, WDR1, GLOD4, TERF2IP, MBLAC2, SNX16, SNRNP27, PRSS23, ATP6V1F, BORCS5, PDCD5, SRP19, COX16, CLGN, ZNF622,
PRKAA2, NSDHL, NOL7, PYCR1, CTH, PLEKHB2, FYTTD1, LOC100049716, CDC27, PSMC1, FSTL5, RHBDD2, RIT1, TRAPPC13, SH3BGRL3, ZNF285, MRPL3, MAOA, ARFGEF1, MAPK3, TMIE, MGAT2, RAB22A, UBA52, ELMOD2,
CCNDBP1, AP5M1, TDRP, RUFY3, LRRC40, SCN7A, SMAD5-AS1, CFAP20DC, EIF4G2, IRS2, NUDT15, C1D, CHEK2, LOC344967, LACTB, ZKSCAN2, GBA1LP, PRUNE1, CIAPIN1, UBE2D2, FAM32A, TMEM167A, RRN3, CREBL2, TRIM36,
FBXO22, TUBA1B, NME2, C14orf119, SF3B6, ZNF804A, TSPAN3, TMED3, MTCH2, GULP1, HEBP2, TMSB10, CISD1, MPO, NUDT17, DCTN6, COMMD1, FNDC9, ZFP28, ACTL8, NIT1, PRR13, PRKG1, TM2D3, MORN4,
TMEM60, DCTD, EIF5, NLRP2, SNRPD2, PDCD10, AUH, TP53TG3, TTC27, XRCC6, MKS1, RAB10, FZD5, NDUFB7, ANKRD46, ACP1, SERINC1, ZNRD2, TTC39A, EEF2KMT, IMMP2L, ISCA1, PODXL2, TP53RK, CORO1C,
CENPE, CELF6, SMAD2, DKK3, BOD1, PSMA4, UBE2A, TRIP12, PEF1, PAIP2, ILF2, TRPV2, KARS1, DDIT3, FADD, SLC25A10, TUBGCP5, SLC25A14, ERH, DNAJB9, UQCR11, IFT56, CENPL, SLIRP, MS4A6A,
WDR36, POFUT2, DDX21, LINC00310, NUDT10, UPRT, SNAP29, SEC23IP, XTBD1, PGRMC1, LOC100287525, UBFD1, CATSPER3, NKRF, NEK10, ATF2, PTPRN, MASTL, SENP8, SEC22C, ANO10, FDXACB1, RFK, DR1, PSMA3,
FABP6, POLR2B, ENY2, ZCCHC17, TIMM13, NXPH1, LMAN2L, PSMD13, OSBPL10, OR6N2, NDUFA2, SLC35B3, TMEM64, E2F7, ZMPSTE24, UHMK1, ARIH2OS, SH3BGRL2, CYP2U1, RCL1, NBDY, EMC7, MEA1, ECHS1, SLC2A3,
CRAT, RPN1, POLR3G, VWA5A, STX11, DRG2, MAP1LC3A, IFIT5, ASB12, MICOS10, TMX3, NIP7, POP4, DHX36, COPE, RACGAP1, SOD1, NOLC1, WDR45, CALY, MTARC1, EIF4A1P6, YWHAQ, FAM220A, PIGH,
MLNR, PCYT2, WDR41, AKR1B1, TIMCCP1, CCDC149, ELP2, SRPRB, PTGER3, DARS2, ZBED10P, DACH1, LOC100132831, DMAC1, CRYZ, TIRAP, MYC, LOC100289143, TIMCC, NT5C2, UBE2E2, SCP2, CHMP1B, SPR, MORN2,
LEPR, SSR4, TMEM9, SPACA9, SLC27A4, PEG10, LPA, POMP, TPGS2, TUBB4A, LOC391722, NPR3, EMG1, ASAH1, SLC61A1, HSPA8, HLA-DQA1, UBXN8, C2orf66, GTF2A2, PQBP1, PGM2L1, MAGED2, SWSAP1, CDC25A,
SOCS4, SLC29A4P1, CHP1, PRSS2, TMX4, SLC26A11, CD164, RUVBL1, C22orf42, KLHL35, PLP2, NUFIP2, FAM174A, DMRTC1, NUTF2, SKAP2, DRC12, ROMO1, NANS, ARLN, CA13, ECT2, SETD4, HUS1, XRCC4,
KBTBD6, KCNA4, GNL2, CPEB1, ZNF674, PNPLA4, TSGA10IP, MESD, SLC35G2, PSMB7, EXOC3-AS1, VCP, SF3B5, AMOT, LOC440934, PSMB5, OVOS1P, TECTA, MPPE1, C11orf71, LOC100130331, GSAP, RAB6D, EAF1, NELFE,
TEX264, ZNF480, MANF, SNX11, GTF2B, BMPR1A, PMCH, TMEM128, FBXO2, ADK, KLF7, RBP1, ERMAP, ARF4, LINC00339, HAND2, ATL1, SCO1, PSEN2, ACOT7, POTEM, HSD17B8, GLB1L, MTERF3, CHPF2,
RDH11, OR13C5, ATP5MF, UBE2T, ATXN10, H3C4, MLLT1, TM7SF2, MPP2, ACTR3, SMIM11, ANXA4, RAB11A, DUSP26, C6orf52, EXOC1, FBXO15, GADD45GIP1, DRD2, NEIL2, TRAIP, RNASE6, CNST, ZWINT, ZNF233,
MARS1, GOLT1A, CFI, IKZF5, PAOX, WDR47, DEGS1, SPART-AS1, TMEM267, HCFC1R1, PITX2, SCCPDH, TNFRSF19, POC1A, L1CAM, LOC100131532, FNBP1L, RPAP3, ERP29, TTC8, FGF7P6, FAM86B1, SFTPD, ABCE1, CSTPP1,
ODF2L, TUSC2, AKR1A1, ISL1, CYB5B, PCBD2, STARD3NL, CCDC86, ASS1, PALM2AKAP2, GCLM, TMEFF1, SMC6, MRPS7, YWHAH, MANBAL, TMTC3, TXNRD1, DNAJA1, NEK1, HMGCL, FICD, CETN3, PAFAH1B1, ZFAND1,
LBH, ARL8B, PJA2, TUBA1C, BORCS6, RNASEH1, VMA22, COPZ1, BUD23, MLLT3, TIMM10, PRXL2B, DDX10P2, RAB6A, MRPL36, TUT7, LPIN1, EFCAB11, TMEM107, SHISA9, PDIA4, GALT, ALG1, MGST3, DIABLO,
BCL7C, CYREN, CYB561, DTD1, TMEM164, CABYR, SRP9, NUP93, MOAP1, EPDR1, LARP4, HEXA, AP3M2, DHRS12, HIGD1A, KCTD10, COX6A2, WEE1, OR5AP2, ETNK1, EPS8L1, ZNF593, DNTTIP2, NKAP, CCDC127,
ABCD1, TDRD12, DYNLL1, JHY, ZW10, CHEK1, ACHE, MGMT, GNAI2, GCAT, GPN1, PRPSAP1, MRPS15, ZNF676, PSMC5, LAMTOR3, TMEM208, CLPTM1L, DCAF17, METTL1, LCMT1, KLHL13, SCN9A, RTN4IP1, VDAC1P1,
ZFP90, ECI2, MCFD2, CCDC158, HSBP1, VOPP1, CYP4Z2P, ALX1, RANBP6, IPO4, CPAMD8, CDNF, RPA3, CSRP2, STMP1, ALG11, ARPC5, CLCN6, SUB1, TSNAX, SKIC8, TTPAL, HIBADH, CHCHD5, INSIG2,
SOX11, RTCA, AIFM2, COX15, LOC100132240, KLHL8, PPP2R2A, UNC119, FXN, USP32, PRORP, ATP6V0E2-AS1, EIF4E, ACTL10, AKAP14, NDUFAB1, ME1, CCDC126, TP53I3, NDUFA13, WDR27, EMC3, KPNA4, SLC39A9, CD58,
CTNNB1, PSENEN, ATP5IF1, ABCB6, CIROZ, SPCS3, ARHGDIA, RNF180, LEF1, DLAT, FAHD1, ZC3HAV1, UQCC2, TXNL1, NAA30, PRPH2, GMCL2, ABRAXAS2, BEX2, SLC25A17, PEX11B, PLAA, SAYSD1, BAG1, MYDGF,
VTA1, TEX46, SSR4P1, RNF175, AARD, SKAP1, RARS1, ARL1, HEATR5B, PIGP, ZDHHC15, PLK3, CCT6B, RAB4B, OR8B8, GSTM2, ZDHHC8BP, CD163, LIN52, SKP1, ZDHHC8, GNS, SGSH, DNAJC25-GNG10, CUL4B,
LYPLA2, GMDS, GSTP1, CDO1, DMAC2L, PPP4R1, PAFAH1B3, SNX10, HECTD1, SDR16C5, LYSMD2, LOC100130700, SEL1L, PLA2G4E, TNIP2, AKR7L, TOMM70, S100A13, FAIM2, SNCA, DOK1, DGCR6, DHRS4-AS1, CENPM, LOC646517,
SOD2, NPAT, FLOT2, ZNF10, HACD1, CIAO2A, WARS2, KRTAP10-7, SLC9B2, VPS35, GSTO1, ATP7A, SLX9P1, INTS12, ARFIP1, CLNS1A, CENPO, MCM9, NME2P1, LOC388849, CTSD, BLCAP, FLVCR1, CCNQ, DNALI1,
IFI27L1, SGPL1, CAAP1, IGSF22, MAN1B1, FAM86C1P, TTC1, ASPDH, SEC61A2, MRPS28, LINC00574, TBL1Y, AKR1C3, DCTPP1, SMIM29, LOC100272217, LSM10, MRPS11, CDKN2D, EIF1AD, SEMA4F, PTPN12, RND2, PSME2, ANXA2P1,
MPL, ACSS2, TSPAN2, SLC25A16, CTAGE10P, UBC, GABRG1, DNAAF1, LDHD, NIPSNAP2, DZIP3, VWCE, PIM2, STX8, BCS1L, UBE2Q2, SERPINI1, SCGB3A1, RETREG1, LRRC70, CHRNA5, SH3RF1, TBCA, ATXN3, CPEB3,
SBDSP1, ABAT, ADCY3, DHX58, SMARCA1, MLEC, NUF2, NDUFS6, PFKFB4, RER1, UFM1, PSMD2, FAF1, ALG1L1P, GCFC2, APEH, CBR4, HLA-DRB4, GTPBP8, PSMC1P4, SLC25A39, RUNX1, COPS6, GHITM, TMEM167B,
FOXN3-AS1, ZNF19, TOR1AIP2, IFI6, TANK, MLYCD, PRRX1, SLC22A11, RAB5A, ARSA, PSMC2, SMIM30, RPL23AP7, FAM120AOS, SMC2, H2AB2, SNRPF, ZNF208, FABP1, TUBB4B, SPPL2C, C1QC, ANXA2, POLI, SSH2,
MS4A4A, AKR1E2, ATR, PEX2, CUTC, APOC1, RERE, CCDC89, RERG, H2BC11, SCT, ZNF527, EIF3I, SPA17, MND1, GRSF1, ABCC4, YIPF6, EXOC2, HLA-DPA1, LOC730101, RIOK1, PLXNA3, REEP5, FBXL13,
POTEKP, MSH2, OR10P1, CSNK1G3, NPM1P39, TRAP1, HADHA, TMEM214, SCN3A, CLIC5, PTCD2, GSTK1, MFRP, SLC9A7, RTP5, HINT2, PPM1H, PERP, NPR2, HLA-DMA, AK8, NFU1, AKR7A3, GARIN1B, PLOD2,
GORASP2, ACTR8, GPR68, NAA10, TACO1, SLC1A4, AIG1, UGT2B28, SNX2, DHRS4L1, LSG1, CAV1
